Organism: Homo sapiens
Source: ChEA3 tissue library, skin
Content: genes co-expressed with the factor in samples of this tissue

Co-expressed genes (299):
ZNF492 RP11-263K19.8 RP11-731C17.1 PPP2R2DP1 CT45A5 CTB-161M19.1 CT45A3 HDAC1P2 CT45A1 SOHLH2 OR51B5 GTSF1 CT45A6 RP11-702C7.1 RP11-368M16.9 RP11-347H15.5 MS4A13 NAA11 MAGEA4 LAPTM4BP1 HOMER2P1 MAGEA10 OR8G5 MGAT2P2 FOXR2
RP11-218E15.1 RP3-406C18.2 DSCR4 ANKRD30A CT45A7 VENTXP3 RP11-549A6.1 RP11-73B8.2 NF1P10 MGAT2P1 CYCSP6 CENPIP1 OR51AB1P E2F6P3 ZNF215 CACNG8 RP11-98E6.1 PCDHB6 MAGEA2 MAGEA11 RP11-167P23.4 XAGE1B PCDHB17P XAGE1A AC015922.5
OR8G3 SLC25A24P2 CT83 RP11-347H15.2 CTD-2287O16.3 ARL14EPL MAGEA3 ZNF165 RP5-1100H13.3 CSAG2 PCDHA9 AL050303.11 RP11-341D18.5 OR8Q1P GTF2IP3 LHX1 AC087499.5 RBM28 SAGE1 CT45A10 UGGT2 NF1P6 PAGE2 RP11-485C11.1 RP11-498E11.2
TENT5D TBX10 ACTR3B RP11-411B10.4 MED15P1 PES1P1 HNRNPA2B1 IL13RA2 SCUBE3 TRIM58 ATP8A2P1 RP11-863K10.4 VN1R53P RP11-299H22.3 CHORDC1 DUXAP9 HBE1 AC005307.3 TPTE DNAJC12 RP11-603K19.1 PAGE5 OPRD1 OR2W3 GTF2IP8
UBBP4 OR51B8P CRACR2A FAR2P1 AGMO CYP4F34P MORC4 PMPCAP1 MEOX2 MAGEA2B WI2-88277B6.1 OR51I2 SSX2B LA16C-3G11.7 NF1P8 OR51B2 RBBP5 DCAF16 ACBD7 MOSMO PCDHA10 AL356585.1 AL356585.2 MAGEA6 NF1P7
HERC2P5 RP11-313M3.1 MTAP MAGEA12 BAGE2 GOLGA2P11 PCDHA5 CCDC144NL RP13-492C18.2 DOCK5 HERC2P8 NBPF6 PCDHA7 TAF8 CCT6A3P FTO CCT6A2P MED15P7 TOR1AIP2 ABCB9 OR8G1 CCP110 QRFPR PCDHA3 DET1
POTEH POTEG STAG3L2 SLC5A12 POTEE TRPM3 RP11-536C10.10 MYH13 POTEI SUCLG2P4 RP11-228M15.1 RPL23AP45 AACSP1 CTD-2269E23.3 TUFMP1 SLITRK5 AKAP8P1 KIAA0586 ART3 CTD-2134P3.2 RP11-536C10.26 OR8B10P SPATA31C2 NBPF15 OR51B3P
RP11-252A24.2 HSPE1P3 OR51B4 TAF1A OR8D1 PCDHA4 C2orf92 EIF3FP1 CENPL MMP16 PCDHA8 OR8B9P CCDC102B PHF2P2 CSAG1 AFG1L OR8D2 GYG2P1 NGLY1 OR52D1 DHODH GNE STAG3L3 EYS PROSER3
MORN1 DNAJC22 TPRKB GOSR1 RP11-48B3.2 SPATA31C1 RP11-286N22.8 WT1 ZNF169 OR8G2P OR51J1 RP11-345K9.3 GLIPR1L2 RPL32P14 OR8B2 OR8B6P NFYAP1 TUBB8P5 CDH12 AC104389.31 L2HGDH WDR17 SLC24A2 OR51B6 GRAMD4P2
OR51I1 GTF2IP13 ANKRD30B RP11-551G24.2 CCDC144BP MED17 SREK1 EPHX4 UCHL5 AC009310.1 OR10D3 RP11-9J18.1 SALL4P1 OR8X1P RP13-492C18.1 HNRNPA1L3 RP11-335E8.1 OR8B8 HAUS8 HERC2P4 HYLS1 TBX20 OR51Q1 MACIR NBPF5P
OR8B4 ZNF594 FAR2P4 PCDHA2 ORC4 RP11-271K11.1 RP11-42L13.3 MTBP PRSS54 SUCLA2P2 OR51M1 ANKRD18A AC000374.1 FAM241A CSAG4 SCAND2P RP11-275A14.1 NT5DC3 XRCC2 OR8B3 GS1-600G8.4 GUSBP2 THOC2 GPR82 XKR9
AP005901.1 RRP12 SPC24 RP11-124L9.2 NXF2B FRRS1L GALR1 CTAG1A RPL3P6 OR8A2P NIBAN3 AC007040.11 DYNC2H1 RP11-586D19.1 ZNF37BP RP11-345J4.5 TMEM170A HSP90AA1 ZNF849P CT45A8 GSG1 DNAH2 TEX36 TAS2R31

Transcription factor: ZNF98 (zinc finger protein 98)
